Organism: Danio rerio
Source: Alliance of Genome Resources disease annotations
Evidence codes: IEA electronic annotation

Associated genes (6):
- ccr11.1 (chemokine (C-C motif) receptor 11.1): implicated via orthology, IEA based on CCR5 (Hsa)
- ccr2 (C-C motif chemokine receptor 2): implicated via orthology, IEA based on CCR5 (Hsa)
- hmox1a (heme oxygenase 1a): marker via orthology, IEA based on HMOX1 (Hsa)
- hmox1b (heme oxygenase 1b): marker via orthology, IEA based on HMOX1 (Hsa)
- tgfb1a (transforming growth factor, beta 1a): implicated via orthology, IEA based on TGFB1 (Hsa)
- tgfb1b (transforming growth factor, beta 1b): implicated via orthology, IEA based on TGFB1 (Hsa)

Disease: berylliosis
A pneumoconiosis that involves allergic response located in lungs caused by inhalation of beryllium compounds.
Identifier: DOID:10322
Synonyms: beryllioses; beryllium disease; beryllium poisoning
Parent terms: is a respiratory allergy; is a pneumoconiosis
